Organism: Caenorhabditis elegans
Source: WormEnrichr library GO Biological Process 2018
Set type: genes annotated to a Gene Ontology biological process

Genes (12):
daf-6 daf-16 osm-3 che-3 ttx-3 daf-5 daf-18 daf-10 aak-2 daf-3 par-4 daf-12

Gene list: positive regulation of dauer larval development (GO:0061066)
